# MP_ABNORMAL_GLUCONEOGENESIS

Organism: Mus musculus
Source: MSigDB 2026.2.Mm, Mammalian Phenotype Ontology

anomaly in the formation of glucose from non-carbohydrates, such as proteins or fat

Members (52):
- Acot13 (acyl-CoA thioesterase 13)
- Adipoq (adiponectin, C1Q and collagen domain containing)
- Agap2 (ArfGAP with GTPase domain, ankyrin repeat and PH domain 2)
- Agpat1 (1-acylglycerol-3-phosphate O-acyltransferase 1)
- Akt1 (Akt serine/threonine kinase 1)
- Ank2 (ankyrin 2, brain)
- Atf4 (activating transcription factor 4)
- Bmal1 (basic helix-loop-helix ARNT like 1)
- C1qtnf5 (C1q and tumor necrosis factor related protein 5)
- Cav1 (caveolin 1, caveolae protein)
- Ccl2 (C-C motif chemokine ligand 2)
- Cd36 (CD36 molecule)
- Cebpa (CCAAT/enhancer binding protein alpha)
- Cebpb (CCAAT/enhancer binding protein beta)
- Clock (clock circadian regulator)
- Cpt1c (carnitine palmitoyltransferase 1c)
- Crtc2 (CREB regulated transcription coactivator 2)
- Csf2 (colony stimulating factor 2 (granulocyte-macrophage))
- Epm2aip1 (EPM2A interacting protein 1)
- Ffar1 (free fatty acid receptor 1)
- Fgf21 (fibroblast growth factor 21)
- Fgl1 (fibrinogen-like protein 1)
- Foxo1 (forkhead box O1)
- Foxo6 (forkhead box O6)
- Gatm (glycine amidinotransferase (L-arginine:glycine amidinotransferase))
- Gys2 (glycogen synthase 2)
- Inppl1 (inositol polyphosphate phosphatase-like 1)
- Klf15 (Kruppel-like transcription factor 15)
- Lepr (leptin receptor)
- Lpin1 (lipin 1)
- Mapk8ip1 (mitogen-activated protein kinase 8 interacting protein 1)
- Mc2r (melanocortin 2 receptor)
- Mir375 (microRNA 375)
- Mstn (myostatin)
- Ncor2 (nuclear receptor co-repressor 2)
- Ninj2 (ninjurin 2)
- Nln (neurolysin (metallopeptidase M3 family))
- Nqo1 (NAD(P)H dehydrogenase, quinone 1)
- Or10p1 (olfactory receptor family 10 subfamily P member 1)
- Pank1 (pantothenate kinase 1)
- Phkb (phosphorylase kinase beta)
- Phox2a (paired-like homeobox 2a)
- Pik3cb (phosphatidylinositol-4,5-bisphosphate 3-kinase catalytic subunit beta)
- Ppargc1a (peroxisome proliferative activated receptor, gamma, coactivator 1 alpha)
- Rarres2 (retinoic acid receptor responder (tazarotene induced) 2)
- Rraga (Ras-related GTP binding A)
- Sesn2 (sestrin 2)
- Slc25a13 (solute carrier family 25 (mitochondrial carrier, adenine nucleotide translocator), member 13)
- Slc39a14 (solute carrier family 39 (zinc transporter), member 14)
- Steap4 (STEAP family member 4)
- Tbc1d4 (TBC1 domain family, member 4)
- Txnip (thioredoxin interacting protein)

Exact source: MP:0003383
